# ERBB2 signaling pathway

Organism: Homo sapiens
Source: miEAA, miRPathDB GO Biological process mature

microRNAs (11):
hsa-miR-145-5p, hsa-miR-146a-5p, hsa-miR-22-3p, hsa-miR-205-5p, hsa-miR-125a-5p, hsa-miR-200a-3p, hsa-miR-135a-5p, hsa-miR-133b, hsa-miR-200c-3p, hsa-miR-200b-3p, hsa-miR-124-3p
